Organism: Homo sapiens
Source: Harmonizome dataset Pathway Commons Protein-Protein Interactions
Set type: interacting protein
Association: protein-protein associations from low-throughput or high-throughput protein-protein interaction data
Measurement: association by data aggregation

Genes (20):
AR, ESR2, GADD45A, H3-3A, H3C15, H3C2, MDC1, MT2A, MYOM2, NUDT21, PPARG, PSMC1, RNF168, RNF8, RPS27A, RXRA, THRB, TK1, UBC, VHL

Gene set: JMJD1C
jumonji domain containing 1C.  (NCBI Entrez Gene Database, 221037)
Link: http://www.ncbi.nlm.nih.gov/gene/221037
